GO term: mitochondrial tRNA methylation
Species: Canis lupus familiaris
Database: Gene Ontology annotations
Description: The posttranscriptional addition of methyl groups to specific residues in a mitochondrial tRNA molecule.
Identifier: GO:0070901
Parent terms: is a tRNA methylation; is a mitochondrial tRNA modification
Aspect: biological process
Evidence codes: IBA biological aspect of ancestor; IEA electronic annotation

Genes annotated directly (3):
- HSD17B10 (hydroxysteroid 17-beta dehydrogenase 10): involved in, IEA
- TRMT10C (tRNA methyltransferase 10C, mitochondrial RNase P subunit): involved in, IEA
- TRMT5 (tRNA methyltransferase 5): involved in, IBA; IEA
